Gene set: Mouse 298 CA3
Species: Mus musculus
Database: Enrichr library Allen Brain Atlas 10x scRNA 2021
Set type: marker genes of a cell type
Resource: https://portal.brain-map.org/

Up-regulated or higher (558):
2300009A05Rik, 2310009B15Rik, 2900026A02Rik, 4833439L19Rik, 4921511C10Rik, 4921524J17Rik, 4921539H07Rik, 4930556J24Rik, 5730455P16Rik, Abl2, Acp2, Acvr1, Adam11, ADSS, Agap2, Ago1, Agpat3, Agrn, Ahdc1, Ak4, Akap13, Amer2, Amfr, Ampd2, Ankrd13b,
Ap2a1, Ap3b1, Arel1, Arfgap2, Arfgef2, Arhgef17, Arhgef2, Arhgef25, Arl14ep, Armc8, Armcx3, Arvcf, Asb8, Ascc2, Asphd2, Atg4c, Atg9a, Atp5f1c, Atxn3, Bag4, Bcap29, Bicra, Bloc1s4, Bmi1, Bmpr1a,
Bod1, Bok, Brd9, C9orf72, Cabp7, Cachd1, Cacng8, Camkk1, Camta2, Cand1, Capn7, Capns1, Carf, Carmil2, Caskin1, Cbfa2t2, Ccbe1, Ccdc186, Ccdc71l, Ccdc85b, Ccdc92, Ccnd2, Ccnl1, Ccnl2, Cd2bp2,
Cdadc1, Cdk13, Cdk9, Cdkn1b, Cep20, Cggbp1, Chac2, Chd4, Chordc1, Chpt1, Chst10, Chst2, Cisd3, Clint1, Clk1, Cnnm2, Cnnm3, Cnot12, Cnot2, Cntnap1, Coa5, Cop1, Copg2, Cops2, Cpeb1,
Cpne6, Cpox, Cpt1c, Crcp, Crebl2, Crebzf, Crls1, Crtc1, Csnk1d, Csnk1g2, Csnk2a1, Csnk2b, Cstf2t, Ctns, Cttn, Cul5, Cyfip1, CYHR1, Cyld, Cyp7b1, D030056L22Rik, D5Ertd579e, D630045J12Rik, Dad1, Dagla,
Dcaf8, Dclk2, Dctn1, Ddhd2, Ddx3y, Ddx42, Dennd5a, Derl1, Derl2, Desi1, Dgke, Dhdds, Dhx33, Dnaaf10, Dpf3, Dpm2, Dr1, Dstyk, Dyrk1a, E2f3, Eef1b2, Egln2, Ehmt1, Eif2s3y, Eif3e,
Eif4b, Eif4ebp2, Eno1, Enox2, Entrep3, Nbl1, Epdr1, Ephb1, Ephb2, Epn2, Ermp1, Ezh1, Faah, Fam117b, Fam133b, Fam13c, Fam171a1, Fam220a, Fbxl15, Fbxl18, Fbxl5, Fbxo36, Fbxo38, Fbxo41, Fbxo45,
Fgfr1, Fktn, Flnb, Flot2, Fnbp1, Foxj3, Foxn2, Fsd1l, Fut8, Fxr1, Fxyd1, Gal3st3, Gdap2, Ggt7, Git1, Glo1, Glrx3, Gm10501, Gm27032, Gm44151, GM44257, Gm45435, Gm48166, Gm6563, Gm9856,
Gna11, Golm1, Gon4l, Gpbp1, Gpbp1l1, Gpc1, Gpr155, Gpr45, Gpr68, Grik4, Grk2, Gsk3a, Gyg1, Hapln4, Hdac2, Hdlbp, Hectd1, Hnrnpm, Hspd1, Htatsf1, Iffo1, Ifngr2, Imp3, Il34, Immp2l,
Inf2, Ints3, Ints6, Ip6k2, Ipo7, Irak1, Irf2bpl, Itpk1, Jmy, Kansl3, Kbtbd11, Kcna1, Kcnc3, Elk1, Kcnk1, Kcns2, Kctd3, Kctd4, Khsrp, Kifbp, Klhl22, Klhl26, Kpna4, Kpnb1, Kri1,
Krtcap2, Laptm4a, Letmd1, Limd2, Lin7b, Lin7c, Lman2l, Lrrc20, Lrrc57, Lrrn2, Lrrn3, Lsm14a, Lsm8, Ltap1, Lurap1l, Lypla2, Lyst, Lztr1, Magee1, Manf, Map2k2, Map3k10, Map3k3, Map3k4, Maz,
Mbd3, Mboat2, Mdp1, Med25, Metap2, Mettl23, Mettl25b, Mfsd11, Mgat4a, Mgat4b, Mindy3, Mmd2, Mndal, Morc3, Mpnd, Mrpl48, Mrpl52, mt-Atp8, Mtln, Mtmr12, Mtmr3, Myef2, Myh14, Naa15, Naaladl2,
Napa, Napepld, Nck2, Ncor2, Drg1, Ndufa3, Nectin3, Neu1, Neurl1a, Nexmif, Nfic, Nicn1, Nol4l, Nol6, Nr2c2ap, Nr4a3, Numa1, Numbl, Nxf1, Orai2, Ormdl3, Panx2, Paqr9, Parp6, Parp8,
Paxip1, Pcdh1, Pcnx1, Pcyt1b, Pcyt2, Pdia3, Pdia4, Pdia6, Pdlim7, Pfkfb3, Pfkl, Picalm, Pigq, Pip4k2c, Pithd1, Plekha1, Plekha3, Plxna1, Pmm1, Pnpla7, Polr2j, Polr3gl, Polr3k, Ppfia3, Ppfia4,
Ppib, Ppp1r13b, Ppp1r14c, Ppp1r21, Ppp6r2, Prdm8, Prelid3a, Prkrip1, Prpf4b, Prr13, Prr14l, Prrc2a, Prss36, Psen1, Psma3, Psmb5, Psmd14, Psmd5, Ptov1, Ptpn11, Ptpn3, Pwwp2a, Pxn, Qsox2, Rab21,
Rab24, Rab3ip, Rack1, Rae1, Ralgds, Ralgps2, Rap1a, Rap1b, Rapgef1, Rasa3, Rasd2, Rbm4b, Rbm5, Rchy1, Reps1, Rerg, Rev1, Rexo2, Rgs11, Rmnd5b, Rnf10, Rnf115, Rnf182, Rnf185, Rnf44,
Rnf6, Rpl36al, Rpl7a, Rpl7a-ps5, Rpp21, Rps15a, Rps2, Rps6kb1, Rps6kl1, Rrn3, Rxrb, Ryk, Sacs, Sanbr, Sarnp, Sart3, Sbf1, Sdhaf3, Secisbp2l, Sfswap, Sfxn3, Sgms1, Sgsm2, Sh3bp5, Sh3d19,
Sh3gl1, Sh3glb2, Shc2, Siah1a, Sipa1l3, Skida1, Slc17a5, Slc35f3, Slc36a4, Slc49a4, Slc6a15, Slit1, Slmap, Smarca5, Smc6, Smg5, Smim15, Snta1, Snx13, Snx19, Snx2, Socs2, Spryd3, Spryd7, Sptb,
Src, Srp72, Srr, Ssb, Ssr3, Ssrp1, Stard7, Stim2, Stoml1, Strap, Strip1, Stx16, Stx6, Sufu, Supt6, Susd6, Sycp3, Synrg, Syt14, Syt3, Tbc1d10b, Tbc1d14, Tbc1d15, Tbc1d22a, Me1,
Tcp1, Tecpr1, Tent4a, Tent4b, Tgfbr3, Thap3, Tial1, Timcc, Timm29, Tmem135, Tmem151b, Tmem160, Tmem250, Tmem33, Tmem59l, Tmem63b, Tmem8b, Tmem9, Tnfrsf21, Tomm34, Tor1a, Tpst1, Traf3, Triap1, Trpm7,
Trps1, Tsc1, Tsc2, Tspan17, Ttc33, Tug1, Tut4, Uba1, Ube2j1, Ube2q2, Ube2z, Upf2, Uqcrfs1, Usf2, Uso1, Usp12, Usp31, Usp45, Usp5, Uvrag, Vbp1, Vcpip1, Vdac3, Vps13c, Vps26b,
Vps26c, Vps4b, Vps9d1, Wapl, Washc4, Wdr1, Wdr59, Wdtc1, Wscd1, Wscd2, Xbp1, Yme1l1, Ypel4, Ypel5, Ythdf3, Yy1, Zbtb11, Zbtb20, Zc3h7a, Zcchc14, Zfp207, Zfp280d, Zfp445, Zfp771, Zfp81,
Zfp810, Zfp811, Zfp871, Zfp91, Zmiz2, Zmym2, Zranb1, Zscan18

Down-regulated or lower (14):
- Asic2 (acid-sensing ion channel 2)
- Hecw2 (HECT, C2 and WW domain containing E3 ubiquitin protein ligase 2)
- Nap1l5 (nucleosome assembly protein 1-like 5)
- Gria4 (glutamate receptor, ionotropic, AMPA4 (alpha 4))
- Cntn5 (contactin 5)
- Ntm (neurotrimin)
- B230209E15Rik (RIKEN cDNA B230209E15 gene)
- Cit (citron)
- Fam81a (family with sequence similarity 81, member A)
- Timp2 (tissue inhibitor of metalloproteinase 2)
- Tenm1 (teneurin transmembrane protein 1)
- Arhgap26 (Rho GTPase activating protein 26)
- Sox5 (SRY (sex determining region Y)-box 5)
- Pcdh17 (protocadherin 17)
